GO term: leukocyte migration involved in immune response
Species: Macaca mulatta
Database: Gene Ontology annotations
Description: The movement of a leukocyte within or between different tissues and organs of the body as part of an immune response.
Identifier: GO:0002522
Synonyms: immune cell migration during immune response; immune cell trafficking during immune response; leucocyte migration during immune response; leucocyte trafficking during immune response; leukocyte trafficking during immune response
Parent terms: is a immune effector process; is a leukocyte migration; part of immune response
Aspect: biological process
Evidence codes: IEA electronic annotation

Genes annotated directly (1):
- PLEC (plectin): involved in, IEA
